# adrenomedullin receptor activity

Organism: Macaca mulatta
Source: Gene Ontology annotations
Aspect: molecular function
Evidence codes: IBA biological aspect of ancestor; IEA electronic annotation

Combining with adrenomedullin to initiate a change in cell activity.

Genes annotated directly (3):
- CALCRL (calcitonin receptor like receptor): enables, IBA; IEA
- RAMP2 (receptor activity modifying protein 2): enables, IEA
- RAMP3 (receptor activity modifying protein 3): enables, IEA

Identifier: GO:0001605
Parent terms: is a calcitonin family receptor activity
